Organism: Mus musculus
Source: MSigDB 2026.2.Mm, GO molecular function

Members (7):
Pomt1, Pomt2, Tmem260, Tmtc1, Tmtc2, Tmtc3, Tmtc4

Gene list: GOMF_DOLICHYL_PHOSPHATE_MANNOSE_PROTEIN_MANNOSYLTRANSFERASE_ACTIVITY
dolichyl-phosphate-mannose-protein mannosyltransferase activity
Exact source: GO:0004169
